Transcription factor: MYF6 (myogenic factor 6)
Species: Homo sapiens
Database: ChEA3 tissue library, heart
Content: genes co-expressed with the factor in samples of this tissue

Co-expressed genes (300):
PPDPFL, AMPD1, MYL1, TNNI2, MYH1, MYH2, IGFN1, CACNA1S, MYBPC2, TMOD4, MYL11, CACNG1, TNNC2, NEB, SMTNL1, ITIH6, ATP2A1, PPP1R27, MYBPC1, CLCN1, MYLK2, LRRC30, RYR1, AGBL1, PRKAG3,
UCP3, ART1, LBX1, DUSP29, PFKFB1, ARPP21, ATP2B2, STAC3, SH2D1B, TP63, PADI2, NOS1, SCN4A, SLC36A2, KLHL40, CIMIP2B, ARX, RP11-259P15.4, SIX1, MYOZ1, PRKCQ, CALML6, SLC8A3, TMEM52, RP11-390M11.1,
SALL4P7, SLAMF6P1, LRRC3B, CA3, TNNT3, MYH3, CHRNA10, FHL3, RP5-966M1.6, MYH8, UNC13C, BOLL, USP6, RP11-46I8.4, NEURL1, FGF6, KRT18P62, TBX15, KCNA7, ANKRD23, CHRND, MYOZ3, TMEM233, PLCD4, RP11-345K20.2,
HNRNPA1P66, ADARB2, BIN1, ASB5, PA2G4P3, YIPF7, KIAA0408, FBP2, JPH1, HSPA8P6, ANKRD39, CASTOR3P, PHKA1P1, ADCY2, DDIT4L, ALX4, TNNT1, RBM22P1, PYGM, MSTN, ATP1B4, SNRPGP4, MYOT, SLN, RP11-730A19.5,
CASQ1, AF121897.4, ITGB6, DENND2C, VGLL2, MFSD1P1, RP11-18B3.3, CACNB1, AGMAT, BEST3, MYH15, TRIM72, FAM181A, HNRNPA1P70, ACTN3, STAG3, CXCR6, AC096664.2, RHOBTB1, GBX1, SERBP1P6, CDHR4, KERA, RP11-1042B17.2, RPL18AP3,
RP5-1087E8.2, KRT42P, AQP4, AC017028.1, CDH20, CNKSR1, MYF5, TSPYL6, KCNT1, CLTCL1, PAX7, ELOCP33, ABLIM2, PHKA1, ZIC4, CASTOR2, RYR3, RPL13AP5, SDAD1P4, PAX3, KLHL41, ATP1A4, LSMEM1, RP11-259G18.2, HDAC4,
DIRAS2, CAPN3, KRTAP9-6, CCNL2P1, MYOD1, CHAD, CHRNB1, AC069542.1, MYOG, TMEM38A, SIX4, AC096949.1, SYCP1, CCR9, KLHL33, APOL5, RPS2P46, SPATA31G1, RP11-497H16.5, PDE4C, MYLK4, CTD-2540L5.9, ASB16, DYRK1B, AC013439.4,
MSS51, SLC38A4, RPL21P122, CMBL, RPS6P20, CTRC, FLT1P1, PFKFB3, MAMSTR, RP11-328L11.1, EGF, TMCO2, PCNT, IL12RB2, HYAL4, RP11-64B16.2, CFAP100, MYOC, RPL18AP2, AL354828.2, OR10AD1, RP11-5N19.3, ITGAD, SHROOM2P1, CTD-2265D6.2,
SYPL2, KRT17P4, RP11-346I3.2, DEPTOR, PSMD10P2, RP11-528A10.2, MSANTD1, RP11-368J22.2, RBM22P2, AC004019.10, RP11-2I17.1, FEM1A, CTD-2146O16.1, ASB4, MAP2K6, RP13-198D9.4, KNOP1P4, CNNM3, TMEM14EP, MEGF10, RASA4B, ASB12, ANGPTL7, IGHVII-28-2, IL23R,
AC016712.1, RNF157, AC073072.1, DUSP13B, RAPSN, GHR, IGHVII-44-3, LINGO4, AMPD3, CSTL1, AL353898.1, GTF2IP11, AC111200.2, C14orf39, MAPT, AC074019.2, COL4A3, GPD1, KCNS3, KIAA1217, RPS27P1, FLYWCH1P1, IGHVII-20-3, TRIM7, PKNOX2,
ZBTB16, OSBPL6, DDX3P1, KLHL34, MRPS21P7, RASA4, GDA, NT5C1A, FAM184B, CTB-134H23.3, AL132640.1, RP3-340B19.5, RP11-1348G14.1, STH, MEF2C, CTD-2651B20.5, CD22, RP11-486O13.5, HJV, MLXIP, IZUMO2, RP11-392A14.9, USF3, TERB1, AC008914.1,
AC004953.1, UBAP1L, UNGP1, BCL9P1, C10orf71, AL645728.1, AC092933.4, MAPK12, RP11-1023L17.2, AC107081.1, AC005086.1, CDH18, GS1-410F4.5, KCNJ11, AC136352.3, RORC, LCN8, IAPP, GPR82, BNIP3P37, SH2B2, CTC-539A10.7, DDN, SSH2, DMRT2
